# lepidotrichium segment

Organism: Danio rerio
Source: ZFIN single-gene phenotypes, by affected structure or process
Aspect: zebrafish anatomy

Skeletal element which is part of lepidotrichium articulating with other lepidotrichium segments by lepidotrichium joints.

Genes whose perturbation gives this phenotype (6):
- gja1b (gap junction protein alpha 1b): (shortened) gja1b<dmh35/+> ZDB-PUB-170825-12
- kcnk5b (potassium two pore domain channel subfamily K member 5b): (increased variability of size) kcnk5b<ty86d/+> ZDB-PUB-970108-4; (increased length) kcnk5b<ty86d/+> (AB) ZDB-PUB-210918-31; (irregular spatial pattern) kcnk5b<ty86d/+> (AB) ZDB-PUB-210918-31; 4 more
- lof: (increased amount) lof<t2/+> ZDB-PUB-970108-4; (increased length) lof<dt2/+> ZDB-PUB-210918-31
- vav2 (vav guanine nucleotide exchange factor 2): (decreased amount) vav2<ty127/+> ZDB-PUB-970108-4
- aqp3a (aquaporin 3a): (decreased amount) aqp3a<tWGU2/tWGU2> ZDB-PUB-170517-10; (decreased amount) aqp3a<tVE1/tVE1> ZDB-PUB-170517-10; (decreased amount) aqp3a<tXGU1/tXGU1> ZDB-PUB-170517-10; 1 more
- slc43a2a (solute carrier family 43 member 2a): (irregular spatial pattern) slc43a2a<dmh26/+> (AB) ZDB-PUB-210918-31; (decreased length) slc43a2a<dmh26/+> (AB) ZDB-PUB-210918-31

Identifier: ZFA:0005633
Parent terms: is a anatomical entity; is a skeletal element; part of lepidotrichium
